PRDM2 (PR/SET domain 2)
Homo sapiens, ChEA3 tissue library, upper GI

Content: genes co-expressed with the factor in samples of this tissue

Co-expressed genes (300):
SNX18P3, EHBP1, SLC18A2, WFIKKN2, SIGLEC16, SMG1P1, INS-IGF2, ZNF727, RP1-20N18.10, SLC30A5, INCA1, ILK, LMAN1L, CTC-527H23.1, INO80D, AC108039.1, CPLX3, RP11-446E24.4, OR2A1, NRIP1, RP11-432F4.2, FAM86KP, RP11-822E23.6, TAF1, PDXDC2P,
HIVEP2, VMAC, DPPA2P3, CCDC196, GLIPR1L1, RP11-407P15.1, ZFAT, KLHL42, TAOK1, MYH8, FBXL22, VWDE, FAM90A11, OGFRL1, RP11-250H24.2, PDXDC1, RP11-419C5.2, UHRF2P1, CD200R1L, TSLP, RYR1, RP11-566K19.5, SLC71A3P, IL33R, LRRC37A4P,
MYL9, HAPSTR1, AP000347.2, CHFR, LMOD1, HNRNPA1P2, PINK1, RP11-613C6.4, MYADML2, DESI1, PDZK1, RPS9P1, IGHJ4, FOXN3, IGKV3OR2-268, SNX18P1Y, CR848007.2, ZNF718, RPSAP16, ZBTB45P1, PDPK2P, PODN, OPLAH, AC245015.1, FTCDNL1,
RP11-456J20.1, MMP25, TPM1, CYP4F29P, TSHB, RP11-451O13.1, GHRHR, UPP2, RBBP4P2, GCNT2, STRADBP1, GAPDHP39, AP000949.1, CUBNP2, FAM90A15, NUTM2B, RP11-751K21.1, PARG, RAB40A, SERHL2, SYNM, OR6C4, FAM90A5, CTD-2315A10.2, OR7E101P,
ZNF512, FMO2, RP11-440K22.1, RP11-93H12.3, VN1R12P, SHISA6, FAM90A3, HLA-W, FAM90A18, FAM90A19, RP11-402L1.12, FAM90A16, AC092835.2, FAM90A9, FAM90A14, SUGT1P1, PFN1P6, SKOR1, CYP4A11, CPEB2, INSM2, RPL21P109, HMCN2, PSPC1P1, LGALS9B,
GIPC3, TTC36, PTTG3P, RP11-522B15.6, RP11-1305N21.3, UOX, TEKT5, NAV2, CEP57L1P1, KLRC4-KLRK1, SERTM2, CTB-85P21.1, SLC22A10, SFTPD, AKAP13, MYH6, RP11-678D18.1, PTP4A1P6, RP11-296O14.1, IP6K3, OR5E1P, IGKV2D-28, MUC22, AC018804.6, ENDOD1,
CTC-448F2.3, FAM157A, RP13-75G22.1, RP11-488L18.4, PCBP1, RP11-343C2.9, ADGRG3, RP11-1280N14.3, CTSLP8, RNF103, CTC-250P20.2, HCG27, NR2E3, RP5-1021I20.4, MALL, RP11-383G10.3, SFTA3, UPK1A, RP11-330M2.4, H2AZP1, AC068279.3, FHL1, ADAM20, RP11-374M1.10, CEP295NL,
FAM238A, SUGT1, NOS2, ACTG1P10, CHRM1, MYH7, RP11-274B21.2, DAB1, RP13-33H18.1, BP-21264C1.1, KRT18P57, MAGEB16, RP11-23J9.7, OR10AB1P, SIGLEC6, PER3, FGF11, CTC-260E6.2, RP6-24A23.6, RP11-100G15.12, KRT18P7, FAR2P4, RIMS4, RPS24P7, BEND3P3,
KRT8P46, CSPG4, GCSHP3, PLGLB2, HCG22, RP5-1173I20.1, NOL12, GRPR, KRT18P60, RSU1P3, ZNF705EP, DDI2, ARHGEF25, AC009120.3, RP11-403P17.5, CTC-459F4.6, CSPG4P11, C3orf80, CROCCP2, LINC00328-2P, ACSM5P1, SYT14P1, PRSS51, SLCO4A1, CICP9,
UBE2L4, FAM90A12, TTN, DES, BPIFB9P, RYKP1, SPDYE18, NFKBIZ, IRAK3, GPR78, IGHGP, HEY1, RNY4P13, FDPSP7, LMO7, RP4-631H13.6, FAM25A, SUV39H1, LMO7DN, ALG1L2, RP11-111F5.5, MRPL35P3, FAM91A1, MYOT, RP11-134F2.7,
OR2C3, PDPR, ZBTB45, UBE2L2, CCDC150P1, RP11-381O7.3, ORM1, LRRC37A15P, RP11-236F9.2, RP5-916O11.3, IGKJ4, ZNF729, RP11-119D9.4, RP1-37E16.12, PYY2, NUS1P2, DEFB109B, CPO, BP-2171C21.2, RP11-403F21.4, CCNG1, ZP3RP, CYP4F25P, ST3GAL1P1, MED13L,
CTD-2547E10.6, ACSM5, TRIM17, ZBTB44, LIMD1, RP11-885B4.2, IGKJ1, FAM25G, FLVCR2, MYBPC1, DRC11L, AC004381.8, AGAP13P, FAM86HP, IGKJ2, SUZ12P1, RP11-50E11.2, RP11-495P10.10, SNX18P26, IGKJ5, TRGV3, TRGV4, KRT18P34, IGHJ3, CSPG4P13
